BL2745 (C1D)
Homo sapiens, Harmonizome dataset NURSA Protein Complexes

Set type: protein complex
Association: protein-protein complex associations by identification of protein in complex recovered using IP-MS
Measurement: protein complex by immuno-precipitation followed by mass spectrometry

Genes (146):
- PDS5B (PDS5 cohesin associated factor B)
- RPS10 (ribosomal protein S10)
- SRSF7 (serine and arginine rich splicing factor 7)
- GSN (gelsolin)
- RPS7 (ribosomal protein S7)
- XRCC5 (X-ray repair cross complementing 5)
- TCOF1 (treacle ribosome biogenesis factor 1)
- DDB1 (damage specific DNA binding protein 1)
- FLNA (filamin A)
- MTREX (Mtr4 exosome RNA helicase)
- RUVBL1 (RuvB like AAA ATPase 1)
- HSPB1 (heat shock protein family B (small) member 1)
- DDX5 (DEAD-box helicase 5)
- RFC4 (replication factor C subunit 4)
- TUBB4B (tubulin beta 4B class IVb)
- NUMA1 (nuclear mitotic apparatus protein 1)
- EXOSC9 (exosome component 9)
- SAR1B (secretion associated Ras related GTPase 1B)
- RPA1 (replication protein A1)
- APOE (apolipoprotein E)
- HDAC1 (histone deacetylase 1)
- RPS28 (ribosomal protein S28)
- PARP1 (poly(ADP-ribose) polymerase 1)
- MEF2D (myocyte enhancer factor 2D)
- HSPD1 (heat shock protein family D (Hsp60) member 1)
- HSPA1A (heat shock protein family A (Hsp70) member 1A)
- H4C1 (H4 clustered histone 1)
- HSP90AB1 (heat shock protein 90 alpha family class B member 1)
- TPR (translocated promoter region, nuclear basket protein)
- HSPA5 (heat shock protein family A (Hsp70) member 5)
- SMC3 (structural maintenance of chromosomes 3)
- YWHAQ (tyrosine 3-monooxygenase/tryptophan 5-monooxygenase activation protein theta)
- MAGED2 (MAGE family member D2)
- DCD (dermcidin)
- SUCLA2 (succinate-CoA ligase ADP-forming subunit beta)
- WTAP (WT1 associated protein)
- GTF3C4 (general transcription factor IIIC subunit 4)
- HNRNPK (heterogeneous nuclear ribonucleoprotein K)
- U2AF1 (U2 small nuclear RNA auxiliary factor 1)
- EXOSC4 (exosome component 4)
- RPS18 (ribosomal protein S18)
- ZFC3H1 (zinc finger C3H1-type containing)
- RPS13 (ribosomal protein S13)
- HCFC1 (host cell factor C1)
- EXOSC6 (exosome component 6)
- FLG2 (filaggrin 2)
- ZC3H13 (zinc finger CCCH-type containing 13)
- DDX39A (DExD-box helicase 39A)
- EXOSC10 (exosome component 10)
- HNRNPA2B1 (heterogeneous nuclear ribonucleoprotein A2/B1)
- NPM1 (nucleophosmin 1)
- EXOSC8 (exosome component 8)
- TOP2A (DNA topoisomerase II alpha)
- RPLP0 (ribosomal protein lateral stalk subunit P0)
- RPS16 (ribosomal protein S16)
- PRPF19 (pre-mRNA processing factor 19)
- SYNCRIP (synaptotagmin binding cytoplasmic RNA interacting protein)
- ZCCHC8 (zinc finger CCHC-type containing 8)
- RPS2 (ribosomal protein S2)
- TUBB (tubulin beta class I)
- TAF1L (TATA-box binding protein associated factor 1 like)
- EXOSC2 (exosome component 2)
- SKA1 (spindle and kinetochore associated complex subunit 1)
- MRE11 (MRE11 double strand break repair nuclease)
- LMNA (lamin A/C)
- NBN (nibrin)
- BYSL (bystin like)
- ESR1 (estrogen receptor 1)
- RPLP2 (ribosomal protein lateral stalk subunit P2)
- ATP5F1B (ATP synthase F1 subunit beta)
- ACTA1 (actin alpha 1, skeletal muscle)
- TUBA4A (tubulin alpha 4a)
- OTOG (otogelin)
- RPL7 (ribosomal protein L7)
- HNRNPU (heterogeneous nuclear ribonucleoprotein U)
- EXOSC3 (exosome component 3)
- NUCLEOLIN (nucleolin multifunctional protein)
- NDRG1 (N-myc downstream regulated 1)
- H2AC14 (H2A clustered histone 14)
- PCBP1 (poly(rC) binding protein 1)
- WDR36 (WD repeat domain 36)
- DOCK3 (dedicator of cytokinesis 3)
- RBBP4 (RB binding protein 4, chromatin remodeling factor)
- MLX (MAX dimerization protein MLX)
- EXOSC7 (exosome component 7)
- GSPT1 (G1 to S phase transition 1)
- PCMT1 (protein-L-isoaspartate (D-aspartate) O-methyltransferase)
- SRP9 (signal recognition particle 9)
- TBL3 (transducin beta like 3)
- MPHOSPH6 (M-phase phosphoprotein 6)
- RUVBL2 (RuvB like AAA ATPase 2)
- IRS2 (insulin receptor substrate 2)
- PCBP2 (poly(rC) binding protein 2)
- RPL10A (ribosomal protein L10a)
- PFN1 (profilin 1)
- PRDX2 (peroxiredoxin 2)
- ACTN4 (actinin alpha 4)
- ANKRD13A (ankyrin repeat domain 13A)
- LTV1 (LTV1 ribosome biogenesis factor)
- PIGO (phosphatidylinositol glycan anchor biosynthesis class O)
- RPS8 (ribosomal protein S8)
- UPF2 (UPF2 regulator of nonsense mediated mRNA decay)
- TPD52L2 (TPD52 like 2)
- RPL8 (ribosomal protein L8)
- EXOSC5 (exosome component 5)
- PWP2 (PWP2 small subunit processome component)
- CLCF1 (cardiotrophin like cytokine factor 1)
- RPS25 (ribosomal protein S25)
- RPL31 (ribosomal protein L31)
- HSPA8 (heat shock protein family A (Hsp70) member 8)
- TOP2B (DNA topoisomerase II beta)
- ATP5F1A (ATP synthase F1 subunit alpha)
- FHL3 (four and a half LIM domains 3)
- CEP170 (centrosomal protein 170)
- NCOA3 (nuclear receptor coactivator 3)
- GTF2I (general transcription factor IIi)
- RPS3A (ribosomal protein S3A)
- GAPDH (glyceraldehyde-3-phosphate dehydrogenase)
- EXOSC1 (exosome component 1)
- HSPA6 (heat shock protein family A (Hsp70) member 6)
- RAVER1 (ribonucleoprotein, PTB binding 1)
- RBM25 (RNA binding motif protein 25)
- DDX19B (DEAD-box helicase 19B)
- TRIM28 (tripartite motif containing 28)
- H2BC3 (H2B clustered histone 3)
- MEF2A (myocyte enhancer factor 2A)
- TUBA1C (tubulin alpha 1c)
- RPS3 (ribosomal protein S3)
- PTBP3 (polypyrimidine tract binding protein 3)
- EEF1A1 (eukaryotic translation elongation factor 1 alpha 1)
- ACTB (actin beta)
- EIF4A1 (eukaryotic translation initiation factor 4A1)
- EEF1G (eukaryotic translation elongation factor 1 gamma)
- SKA2 (spindle and kinetochore associated complex subunit 2)
- OR51I1 (olfactory receptor family 51 subfamily I member 1)
- MTA3 (metastasis associated 1 family member 3)
- CCDC106 (coiled-coil domain containing 106)
- RFC2 (replication factor C subunit 2)
- RPS14 (ribosomal protein S14)
- SMC1A (structural maintenance of chromosomes 1A)
- RPL13 (ribosomal protein L13)
- RPS4X (ribosomal protein S4 X-linked)
- RPLP1 (ribosomal protein lateral stalk subunit P1)
- RAD50 (RAD50 double strand break repair protein)
- ATF7IP (activating transcription factor 7 interacting protein)
- SKA3 (spindle and kinetochore associated complex subunit 3)
